Transcription factor: CARF (calcium responsive transcription factor)
Species: Homo sapiens
Database: ChEA3 tissue library, ovary
Content: genes co-expressed with the factor in samples of this tissue

Co-expressed genes (300):
KANSL1L, SENP7, RICTOR, ZNF493, THADA, ATM, SCAI, TMEM106B, PAPOLG, ZBTB41, TMEM67, ZMYM6, CREBRF, SNX13, ZNF148, AHR, PCMTD1, TIA1, ELF2, DPY19L4, PHC3, CENPC, PHF20L1, SAMD13, EPC1,
YIPF4, ZMYM2, FBXL3, DNAH14, STAG2, ZNF800, ZNF506, SPEF2, MORC3, GOLM2, CHP2, PPIP5K2, ZNF518A, VPS13C, TTC21B, GLRX5, VPS13B, AC007326.1, ZNF623, ABI2, KLHL24, RP11-124L9.2, OMA1, SLC30A6, PREPL,
ZBTB44, ZNF124, RALGAPA1, UGGT2, ZNF254, UBR2, COP1, TRPM7, FNIP1, SAMTOR, ZNF451, ABRAXAS1, DMXL1, ALG10B, ZNF292, ZNF626, CLN5, STK33, HIPK3, PCNP, CHD9, FCHO2, BMPR1A, PHIP, XRN1,
AKAP9, ZNF322, ZMYM4, BLOC1S6, MAGT1, SF3B1, SLC25A40, CNOT6L, SHPRH, ZNF107, FSIP2, OXR1, EDEM3, HBP1, SUCO, CREB1, PMS1, BMPR2, TCAF2, RPAP2, ANKAR, PPP4R3B, HACD4, FHIP2A, KIAA1328,
CDKL4, BIRC6, YTHDF3, ATAD2B, MRPL42, KRIT1, ZNF280D, LIFR, AGO3, ZNF846, NDUFB1, HECTD2, MYO9A, XIAP, SOS2, PGAP1, FAM228B, DENND1B, NRSN1, VPS50, ERCC6L2, MIPOL1, ZNF33A, ZNF708, LRBA,
CHMP1B2P, ARFGEF1, PCMTD2, ZNF701, PNRC1, CLASP2, TRAPPC8, CCDC66, SCAF8, SPAST, RP11-536C10.13, SLC35A5, ATL2, PGM5P2, BAZ2B, BRWD1, PATJ, ZNF737, ADAMTSL3, TCP11L2, NDUFS1, TMEM260, RCN2, PLA2R1, KATNAL2,
MAP4K3, FBXL4, APPL1, HCFC2, ZMYM1, ZNF644, MTCYBP20, FGD4, KATNBL1, INTS6, SP3, ARL5A, ZNF780B, ZNF678, RAB11FIP2, ARMC10, AKAP11, MDH1B, ASB3, NIPSNAP2, BTBD8, NECTIN3, OR12D3, DZIP3, PPEF2,
ZNF208, DNAJB14, ZNF680, BLTP1, ZNF529, EIF4E3, NPHP3, GABPA, CEP70, ZNF268, AL596220.1, NF1, UBR3, NOX4, RANBP17, MAT2B, LTN1, C5orf24, ADD3, PURB, ZNF770, RASA2, HERC4, ZNF253, DENND4A,
CCDC171, MFN1, ZNF117, PPP3CB, AC005086.3, NOPCHAP1, DIPK2A, DENND4C, ZNF37A, PEX1, LMBRD2, NIPAL2, ZC3H14, HNRNPLL, ZNF471, XPO1, CDC14A, FRYL, UBN2, TDRD3, RSBN1, ZNF252P, IFT74, CCDC125, HELB,
ODF2L, CEP97, FEM1B, MTND6P25, MOB1A, GTF2I, ACTR3BP2, EXOC4, SUGT1, ZNF627, CDKL3, NEGR1, N4BP2L1, SFT2D2, RIF1, VCPIP1, PLCG2, CCDC122, CCNT2, RAPGEF5, ADGRF5P1, SWT1, CTDSPL2, ZNF681, NHLRC2,
SECISBP2L, DOP1A, ATF7IP, ARB2A, APOL4, ABCC9, SOD2, AC010967.1, POLR2M, PIBF1, CFAP69, PLXDC2, GTF2IRD2B, SPG11, HOOK3, KAT2B, SCRN3, NAB1, TRAPPC3L, VPS8, RASEF, DCUN1D1, ITSN2, STK3, RIMBP3,
KCND2, PUM2, AC093826.1, CYP4Z1, SGK3, DBX2, MINDY2, PTPN4, CCDC186, ARHGAP12, DOCK9, SBF2, REG1CP, ZNF765, MTND2P20, ZNF655, TMEM68, FAM241A, FRS2, RGS9, ZSCAN30, ARID2, ZNF250, MTCYBP15, PLA2G12A
